Organism: Homo sapiens
Source: TransmiR v3, ChIP-seq

Level 1: binding at a predicted promoter (46):
hsa-mir-617 hsa-mir-4437 hsa-mir-5696 hsa-mir-564 hsa-mir-6859-2 hsa-mir-2467 hsa-mir-661 hsa-mir-7-3 hsa-mir-8078 hsa-mir-3128 hsa-mir-885 hsa-mir-1302-3 hsa-mir-12127 hsa-mir-6505 hsa-mir-4785 hsa-mir-4503 hsa-mir-618 hsa-mir-548b hsa-mir-5692c-2 hsa-mir-4440 hsa-mir-1301 hsa-mir-3675 hsa-mir-10396a hsa-mir-3648-2 hsa-mir-3921
hsa-mir-8075 hsa-mir-4756 hsa-mir-626 hsa-mir-6815 hsa-mir-1302-10 hsa-mir-6775 hsa-mir-103a-2 hsa-mir-558 hsa-mir-4793 hsa-mir-3913-2 hsa-mir-4660 hsa-mir-3913-1 hsa-mir-1296 hsa-mir-103a-1 hsa-mir-6753 hsa-mir-153-1 hsa-mir-21 hsa-mir-4441 hsa-mir-335 hsa-mir-12136 hsa-mir-6806

Level 2: binding at a promoter supported by high-throughput data (60):
- hsa-mir-1278
- hsa-mir-1287
- hsa-mir-1302-11
- hsa-mir-1303
- hsa-mir-1539
- hsa-mir-2277
- hsa-mir-2909
- hsa-mir-30b
- hsa-mir-30d
- hsa-mir-3115
- hsa-mir-3130-2
- hsa-mir-3146
- hsa-mir-3150a
- hsa-mir-3157
- hsa-mir-3192
- hsa-mir-3651
- hsa-mir-3662
- hsa-mir-4263
- hsa-mir-4438
- hsa-mir-4448
- hsa-mir-4451
- hsa-mir-4470
- hsa-mir-4485
- hsa-mir-4512
- hsa-mir-4515
- hsa-mir-4644
- hsa-mir-4721
- hsa-mir-4727
- hsa-mir-4744
- hsa-mir-4782
- hsa-mir-499a
- hsa-mir-5000
- hsa-mir-5001
- hsa-mir-5009
- hsa-mir-5089
- hsa-mir-5091
- hsa-mir-5094
- hsa-mir-548a-3
- hsa-mir-548ar
- hsa-mir-562
- hsa-mir-5697
- hsa-mir-578
- hsa-mir-580
- hsa-mir-586
- hsa-mir-588
- hsa-mir-591
- hsa-mir-6125
- hsa-mir-625
- hsa-mir-6512
- hsa-mir-6516
- hsa-mir-664a
- hsa-mir-6766
- hsa-mir-6802
- hsa-mir-6803
- hsa-mir-6804
- hsa-mir-6844
- hsa-mir-6859-3
- hsa-mir-6878
- hsa-mir-7111
- hsa-mir-762

Transcription factor: CBX5 (chromobox 5)
